Kinase: ERBB2 (erb-b2 receptor tyrosine kinase 2)
Organism: Homo sapiens
Source: KEA3, PhosphoSitePlus 2021 library
Content: substrates from PhosphoSitePlus

Substrates (7):
CDK1, ERBB2, CTNNB1, LDHA, BBC3, PLXNB1, DOCK7
